rhizomelic chondrodysplasia punctata
Mus musculus, Alliance of Genome Resources disease annotations

A chondrodysplasia punctata that is characterized by disproportionately short stature primarily affecting the proximal parts of the extremities, a typical facial appearance including a broad nasal bridge, epicanthus, high-arched palate, dysplastic external ears, and micrognathia, congenital contractures, characteristic ocular involvement, dwarfism, and severe mental retardation with spasticity.

Identifier: DOID:2580
Synonyms: chondrodysplasia punctata, rhizomelic form; rhizomelic chondrodysplasia punctatas
Parent terms: is a autosomal recessive disease; is a chondrodysplasia punctata; is a peroxisomal disease
Child terms with annotated genes: rhizomelic chondrodysplasia punctate type 4 (1); rhizomelic chondrodysplasia punctata type 1 (1); rhizomelic chondrodysplasia punctata type 2 (1); rhizomelic chondrodysplasia punctata type 3 (1); rhizomelic chondrodysplasia punctata type 5 (1)
Evidence codes: IEA electronic annotation

Associated genes (1):
- Agps (alkylglycerone phosphate synthase): implicated via orthology, IEA based on AGPS (Hsa)

Further genes annotated to more specific terms (4):
- Pex5 (peroxisomal biogenesis factor 5)
- Gnpat (glyceronephosphate O-acyltransferase)
- Far1 (fatty acyl CoA reductase 1)
- Pex7 (peroxisomal biogenesis factor 7)
